# CL34 LARGE INTESTINE

Organism: Homo sapiens
Source: Enrichr library Cancer Cell Line Encyclopedia
Set type: genes highly expressed in a cancer cell line relative to other lines
Resource: https://portals.broadinstitute.org/ccle/home

Genes (146):
ZNF503-AS1, TUBAL3, REG1B, MYH4, SPMIP6, LRRC31, POF1B, BTNL8, PPP1R1B, CASP5, RSPH1, RGMB, MYO15B, LOC387723, HOXB9, RIPPLY1, CDHR1, BCL2L14, OVGP1, ANKS4B, CTNNB1, FABP1, OTC, ATP10B, TLDC2,
FCGBP, NAT8B, GSDMB, LOC100130894, LGR5, TRIM31, CFAP91, ANKRD40CL, MUC17, PRSS1, MTA2, DNAI4, FUT3, ERN2, LCN15, PCK1, PRAP1, HEPH, GGT6, CDX2, LOC100289255, CLRN3, LRRC66, EPS8L3, ANXA13,
DAPK2, CDHR5, ARSL, CDH17, SLC44A4, RASL11A, ASCL2, MYO7B, CFAP43, SPINK4, LOC100506373, DPEP1, FAM131B, CALML4, TMED6, RHBDL1, GUCY2C, UGT1A8, TTC39B, IL33, OLFM4, USH1C, AIFM3, VIL1, LRRC19,
REG4, PHGR1, LOC100506591, HOXB8, MUC2, SMOC2, UTS2, KCNQ1, UBXN10, FUT6, PNLIPRP2, BCL2L15, NOX1, GIPC2, LINC01555, MT1G, PSORS1C1, PIGR, MUC13, PPP1R36, CHDH, KLK7, LOC100506125, NHSL1, CXCL11,
PPARA, KLK1, LYZ, MYO1A, LOC730102, DEGS2, LRATD1, HNF4G, ATP6V1C2, PLA2G2A, TRABD2A, AGR3, C9orf152, LGALS4, MLEC, KCNE3, CES3, CASC2, TNS4, NOS3, RRH, GPR15LG, TMPRSS2, SLC5A1, TLN2,
FAM3D, TMEM74B, LRRC75A, EPHB3, LOC100505989, CFTR, CDX1, SAMD5, GPA33, PAFAH2, PIWIL1, CLDN2, YBX2, KRT20, ISX, REG1A, AOC1, LEFTY1, SLC12A2, CFAP70, RBP2
